Organism: Mus musculus
Source: miEAA, GO Annotations indirect mature

microRNAs (11):
mmu-miR-3105-5p, mmu-miR-329-5p, mmu-miR-3572-3p, mmu-miR-466f-3p, mmu-miR-466q, mmu-miR-467f, mmu-miR-669c-3p, mmu-miR-684, mmu-miR-7013-3p, mmu-miR-7214-5p, mmu-miR-7234-5p

microRNA set: negative regulation of collagen catabolic process (GO:0010711)
